Organism: Arabidopsis thaliana
Source: Plant Cistrome DAP-seq (O'Malley et al. 2016) (part 1 of 2)
Assay: DAP-seq on PCR-amplified, unmethylated leaf genomic DNA
Peaks: 18853
Target rule: peak summit from 1,000 bp upstream to 200 bp downstream of the gene start

Genes with a peak near their start (6467):
AT1G56612, AT1G37162, AT2G02870, SHM6, AT3G19515, AT2G21130, AT4G04957, AT1G12990, AT5G40150, CDKB1;1, AT1G31750, AT1G34042, PATL1, AT5G40270, AT4G25980, CYCH;1, AT3G58080, AT2G22080, AT2G23900, AT3G23145, AT1G62070, MEE22, MIR398a, AT1G10690, LCR53,
AT5G48060, FAP1, EPR1, CYCT1;2, AT1G52950, SYP121, MRU1, EXGT-A3, AT3G11505, AT2G04100, AT2G30160, AT3G17230, CRF2, AT5G46650, SNRK2.10, AT5G55900, AT1G32030, AT5G21080, AT3G50040, AT3G15900, NLA, AT3G55566, AT3G45670, AT4G23730, GP ALPHA 1,
LGT8, AT3G50840, TTN5, AT5G20170, AT2G32820, ML5, AT1G36060, AT2G24040, AT1G60890, AT5G24390, SUS5, WRKY49, GPX6, AT3G01328, AT5G59105, PUX4, AT1G68945, AT3G02065, AT3G15480, AT1G44180, DREB19, AT4G24820, NAP12, NUC, TAS1C,
CRK19, AT3G44100, AT2G18245, BCAT3, AT3G59240, AT2G35384, AT1G76140, KNAT7, LRX1, TAT7, AT5G42500, AT2G36970, AT4G08400, HAI2, RPA70D, AT3G46380, PDE331, AT5G37795, MAN5, ELF4, AT5G45690, AT5G62110, AT1G44890, AT3G01160, AT1G77220,
AT5G09760, MIR393a, AAR3, AT5G61590, COL2, HA7, AT1G64850, AT1G21400, AT4G23870, ARAC5, CBL2, AT3G03852, ATL4H, FAD5, AT4G35820, SUC9, PHT4;3, ASF1B, EXL5, ACBP2, EXPA5, AT4G16230, AT1G28305, RAP, NAC063,
AT4G04340, AT1G28280, ATOBGM, RAB18, APX2, AT2G33490, AT3G59020, AT2G16505, AT1G35340, AT1G13670, AT3G10185, SDR2, AT5G63190, scpl48, AT2G36540, HR3, DOF4.4, PEP, AT5G27750, AT1G44940, PORB, AT5G43920, NAC007, MYB28, AT4G29530,
CNX2, AT1G13390, AT3G61500, AT5G52650, AT1G07210, AT4G11930, LCR48, AT5G62910, AT3G06455, PrfB3, P1R1, AT5G37470, AT2G25730, AT5G57130, PP2-A11, emb1211, AT4G24200, AT3G11590, AT5G66675, AGL43, MPK4, AT2G17880, SERK5, HB22, AT4G13360,
AT3G45730, AT5G60430, AT3G60318, HSFC1, GGPS4, MYB3R2, PGP10, AT1G68820, AT1G72190, AT3G20395, AT5G60760, AT3G45242, AT3G08620, AT3G04840, PRORP2, AT4G11750, EMB2107, AT4G33070, TBL39, AT5G53910, AT5G38440, AMT2, AT2G20463, AT5G04347, AT4G29710,
AT3G48346, AT2G32020, AT1G24440, FIP1, PAD4, GTC2, AT1G20795, BGLU34, AT5G46720, AT5G59450, PUM22, AT2G38730, ckl7, AT4G37110, SHA1, RBOHB, RH36, AT2G47870, AT5G61920, AT5G52940, AT1G32650, AT1G60820, DXPS1, HSF3, AT3G15960,
CRK13, LOL2, ANAC026, PP2-B12, AT1G17970, FHL, IAA5, AT4G10500, AT2G14700, AT1G61795, AT1G64490, AT2G41190, AT4G14103, AT1G53110, AT4G14520, AT3G11720, AT4G15700, PRK, MT2A, AT5G42825, AT5G52690, GPT2, RSH2, PRR7, AT3G58050,
LCR59, AT5G49448, AT5G47180, AT5G18780, TIM44-2, emb2410, AT5G47090, AT1G76185, KT5, AT4G28260, AT3G42970, AT4G16490, AT2G47390, AT2G34315, ABF2, AT5G62280, AT3G61900, AT1G51930, ERA1, AT1G63820, SRPK4, AT3G47980, PP2-A3, AT3G53740, ST2A,
AGL86, SHP1, HSFA6B, OFP18, CKX2, AT5G46013, AT2G18240, IGPD, PDR2, AT4G10130, AT2G26790, EHB1, AT5G38960, UMAMIT40, AT1G50980, AT1G29357, AT3G07400, AT5G07620, TKPR2, AT2G42365, NAC094, AT1G22030, OPT9, ARLA1D, AT4G13370,
AT1G09680, RPL15, AT5G61470, ARFB1B, AT1G21680, THO7, AT4G39404, EMB2816, AT3G01085, AT1G69325, AT5G36240, AT2G45360, CYP90D1, AT5G56430, AT5G53420, AT5G56890, AT5G26130, AT1G20250, AT1G23530, MSL9, ZML1, RBL2, HCAR, AT4G38052, WAT1,
AT5G41720, SPDS2, AT1G69828, CIPK20, GH9B15, HOL2, CYTC-2, SOL1, AT1G44835, PMT1, AT4G11655, PRP40A, AT1G36732, AT3G19035, SAP7, AT2G45990, AT1G50350, AT1G53200, SSP, AT5G57400, AT1G57760, AT4G33625, AT5G57080, MIR157b, AT5G60553,
EDA5, AT1G80570, AT1G59835, PHT1;2, AT5G37890, AT1G59550, ABF4, GPDHC1, AT2G37890, AT1G09220, FRO5, HINT4, AT3G24535, AT2G20725, AMS, AT4G28360, BON3, AT1G52343, AT2G37470, AT5G54067, AT1G61960, AT2G34030, EXLA1, AT2G20390, AT5G15320,
AT5G46950, ATPK7, KNAT5, HB6, AT5G13590, AT3G26115, AT4G30872, AT1G75160, PBB2, BGAL12, AT4G35750, PPR2, AT3G10300, PRS3, CDC6, DOF4.7, AT1G07901, Lhca5, AT3G22053, AT5G46600, NAI2, AT3G28321, UBC25, FMA, BBX17,
ABCD1, AT2G38550, PAP6, HMA1, SK8, AT4G10620, AT4G26940, AT2G41930, CSY2, AT4G08270, AT1G52810, FLA7, CID9, AT5G25210, UGT88A1, FLA20, CBSX3, MMT, AT3G53250, AT5G05830, IPS1, ABI2, GSH2, AT4G14780, AT1G35617,
AT3G59490, AT1G06930, SK15, AT2G20070, BRCC36A, AT1G54775, AT2G22660, EMB2759, AT3G13061, AT5G14480, WNK8, AT2G44020, TOM2A, AT3G27210, PI4K GAMMA 7, AT2G43300, PMH2, DAL1, AT1G26090, AT2G24240, CLE14, BBX13, MYB119, 5-FCL, KAN3,
AT1G69610, AT4G21366, AtRZ-1c, AT5G38260, AHL19, AT1G44810, AT2G48060, AT4G15520, AT5G05113, VPS54, MIR396a, AT4G15740, AT1G43910, HPT1, BGAL1, TCP17, AT1G05340, AT2G01250, RH1, AT5G40180, AT5G17930, AT3G21620, AT1G35430, AT5G03890, NPX1,
NIC3, AT4G32285, GER3, AT4G11560, AT4G31330, AT5G25400, CHL, BLH2, MIR160c, AT5G23640, AT1G13190, AT4G30660, AT3G42148, AT4G18310, HTA11, AT3G52748, AT1G13360, WRKY29, AT1G03230, AT2G04090, AT2G03460, AT3G18790, AT3G46910, AT2G30220, AT4G39820,
FC1, sks5, SNI1, DHS2, AT5G02420, GATA5, LCR46, AT5G43420, AT5G23710, NHL1, MYBR1, AT1G70630, AT3G23620, UXS6, CYP71B22, AT5G59100, AT3G23910, AT3G49551, SOB5, AT5G22160, BAG6, EMP1, AT2G30300, AT1G36150, GDPD3,
AT4G12370, AT2G05294, AT5G59020, AT1G21560, AT3G05602, AT5G62300, AT5G56260, RALFL29, AVP1, AT1G67455, AT3G05130, AT5G40530, TIC40, AT5G25280, AT4G00600, AT4G32350, SCRL12, AT4G08035, AT4G11570, AT2G37230, AT3G11850, AT5G64850, AT5G51650, AT5G46560, AT3G43750,
AT5G50115, TPPG, AT4G23460, MLP43, AT2G04790, AT1G63960, ERF9, AT3G06450, AT5G05880, AT2G40630, AT4G26230, AT3G28960, BBX14, AT3G03980, SETH5, ISA3, AT5G63940, RPN12b, AT5G03020, TPS21, AT1G28070, UPF3, AT2G03640, AT3G46630, AT2G37520,
AT4G13580, AT3G48440, NRT1.1, AT3G49770, ATC, SCL21, ORC3, AT2G40620, AT3G11500, SUS4, AT3G13175, BGAL16, AT4G08869, DEX1, AT4G23040, AT4G18230, ECIP1, AT1G73210, AT3G18930, AT3G54060, AAP6, XTH9, AT5G54970, AT3G21755, GAE5,
MS2, AT3G01311, FBP, MIR169m, RR21, AT2G04700, MGT5, AT1G15015, AT4G31250, pBRP2, AT5G10400, AT3G22260, AT4G12100, AT2G17860, AT2G38304, AT2G34700, AT1G51055, RBP47C, AT3G25060, MPK18, AT1G62240, AT3G20590, AT5G37440, AT4G28181, AT5G04020,
AT4G26060, AT1G69650, AT5G65040, GAMT2, AT1G50000, AT1G02540, MAPKKK9, AT3G19360, AT3G14170, AT5G56480, AT1G07990, HTB9, UAP56b, AT1G03220, AT2G45020, AT4G10110, AT4G11350, AT1G31270, AT2G05635, AT5G41850, AT5G33421, AT1G22890, MPK20, AT3G45673, JAZ1,
AT1G21695, AT2G09990, APRR2, AT1G20823, SEX4, AT3G07460, AT4G36510, RBP45B, AT1G07050, LPP2, AT2G13463, CPZ, AT5G01250, AT3G60680, CRK26, AT1G61660, TPX2, AT5G57330, AT1G31550, FRD3, AT5G45275, ZFP5, AT1G11145, HCC1, PIRL8,
AT5G44562, GCT, AT1G73980, AT5G51310, delta-ADR, CYP706A6, AT3G24614, LCR17, GH9B11, AT1G65352, AT5G51105, AT3G18840, AT1G31370, AT3G27140, AT1G14430, ARF17, ATIM, CAM6, AT1G53710, ABCG12, FQR1, AT3G01400, AT4G08406, AT3G47850, CHUP1,
VLN5, CML37, AT1G74940, AT1G80850, SPL3, GF14 PHI, AT5G23870, AT5G38520, AT2G12905, ABCB3, AT5G21110, CPK27, AT4G22214, AT5G66535, AT5G38690, AT2G10537, FAR1, AT4G24975, AT5G09620, AT5G12340, MYB65, emb1974, AT5G65610, AT5G39990, AT5G65300,
AT2G05500, AT3G18330, AT5G64395, CRK34, AT3G17560, IDD5, AT2G31370, AT5G46890, AT2G44010, AT5G44572, EIF3B-2, AT5G03880, AT3G56030, AT3G58730, AT5G24313, ATMS1, WPP3, AT5G38340, AT5G40290, RAN3, THI2.2, AT5G41630, AT5G44286, AT4G20362, UMAMIT10,
MYB74, AT5G22140, GA20OX5, WRKY54, UGT76E12, AT5G54400, APD1, AT4G05220, AT1G66830, AT5G09443, SUS1, PCL1, DMT2, AT3G62260, AT5G01230, AT1G68935, ACT9, AT1G45244, AT5G19700, AT1G30090, AT4G36600, AT3G51325, ALDH3F1, AT2G35430, AT3G21810,
FRO3, AT4G31040, AT3G16040, AT3G60080, AT1G36730, cPT5, AT4G12432, OPT4, SUVH9, AT2G41910, CLV3, MIR398c, AT3G23650, AT4G19430, AT5G38290, AT1G63660, AT3G02080, GSTU26, AT3G61720, AT5G12150, AT2G04870, CLE20, RAC2, GulLO2, AT3G59120,
LTI30, AT1G29480, AT4G28703, AT1G66800, XERICO, ARG1, FTSH6, BGAL9, PTAC7, DEL2, AT4G31680, AT3G08880, AT5G41510, AT5G41810, AT4G32230, AT4G09850, AT2G19880, AT3G44190, AT2G30050, CAB1, AT3G28710, ACP3, AT2G22720, AT3G43930, AT1G22750,
AT4G15040, BGLU40, AXR1, GLYR1, AT5G22700, AT5G11930, MYB68, AT4G04460, WRI4, GLR2.3, ASP3, AT2G22960, AT3G22421, AT4G02370, AT1G80400, SNAP33, AT1G52140, AT4G36560, SUMO2, AT1G30880, AT5G36002, CLPB2, AT1G61490, AT4G21260, AT3G22710,
AT5G26150, AT2G33830, AT1G17500, AT3G57440, AT2G32110, CYP78A10, AT4G12980, SPL10, AT4G13030, AT2G43880, FMO GS-OX3, ARAB-1, AT4G26910, AT4G35720, AT2G05410, OLI2, EXLB1, AtPOT1a, AT4G13100, CHX21, LIP1, Z-ISO, AT1G32090, RSL1, RPH1,
HPR3, AT3G27870, AT1G76970, AT5G50940, AT5G50360, WRKY53, AT1G61260, GRP20, TRM17, AT3G48570, MCM3, SCPL19, AT3G19620, AT3G47920, DRIP2, AT2G35880, MYB22, KPHMT1, ALDH2B4, AT4G13790, AIF1, PRA1.H, AT4G29654, SPX1, ABA2,
AT4G32375, AT2G37200, AT3G08630, AT1G63560, AT5G55132, PSK1, AT5G57640, AT4G24070, AT5G18310, AT2G24470, AT1G72270, AT3G55870, AT5G21125, APS1, AT1G20750, AT1G20490, AT5G45660, AT3G02460, AT4G00893, RSH3, UBC4, AT4G24420, AT1G20120, AT2G30100, AT3G14320,
PRR9, AT2G42425, MEA, AT1G07040, LQY1, AT4G36945, JAZ8, SOS3, AT1G03760, AT1G45163, GGT1, CYP78A7, AT3G24513, AT5G26610, UBP5, scpl21, AT2G44290, AT4G12750, SK9, AT1G50220, AT1G23700, AT1G29070, AT2G05330, AT4G23490, AT1G60060,
EXO70A2, AT3G22440, AT3G01313, AT1G69572, ZIFL2, HEMA1, LHT1, SDG4, LBD35, AT4G32000, AT1G07700, AT4G23030, AT2G19740, AT4G25280, AT1G70780, SWEET14, AT3G05746, AT3G54750, AT3G23750, TXND9, AT3G08780, PFA-DSP3, AT3G25290, GLYI8, UGT80B1,
HDG8, AT3G22121, AT2G42910, AT4G22740, AT5G51380, AT4G12930, AT2G35580, ARI7, AT2G27700, AT5G08180, LCR4, AT2G25330, AT5G30520, UBP19, OFP16, GH9B17, AHP2, AT1G22010, AT2G25890, SEC61 BETA, SMT3, FAR8, HB21, ABCC15, EXO70E2,
AT2G23970, AT5G61710, SAUR29, ALMT6, CYP710A3, CHR23, MEKK3, AT5G44730, CGA1, AT4G34140, AT3G21970, AT5G59490, AT3G10900, AT1G03050, AT2G46580, AT2G19780, NYC1, VAB2, DHS1, MIR172c, FT, MLS, AT2G21237, AT4G11000, GPP1,
NUDT8, CYP76C1, NAC053, RNR2A, AT5G41690, HDA9, AT1G06470, AT1G47980, MIM, AT5G50860, EML3, AAK6, GATA9, AT2G21430, AT3G45090, RHA3A, AT3G07950, CSTF77, AT5G22890, UMAMIT25, AT1G70880, AT4G34500, CYCB2;2, CBL8, AT2G33190,
SPL14, PBP1, AT3G07080, CRA1, FLS1, AT3G10310, AT1G70770, AT1G52360, MAP1C, AT5G56200, AT4G27620, AT1G15770, AT1G03710, AT4G14260, EME1B, AT2G30190, AT1G56030, AT5G64400, TZP, AT1G11640, AT5G47060, LCD1, AT3G58560, NPC5, AT5G13560,
AT5G14370, AT1G31250, AT3G58795, SEN2, AT3G51400, ATM1, AGL28, AT4G39420, AT3G24640, AT2G30660, AT4G14740, AT5G40275, AT2G30600, AT2G42480, AT4G38890, CCOAMT, CASP1, IP5PII, AT4G26385, AT3G43431, AT5G55508, EARLI1, MYB13, NCED2, AT5G24680,
AAE17, AT1G48100, PHT1;4, AT2G27930, AT1G04150, RER1, PCR11, AT1G58070, GRP14, AT1G53210, PAP10, AT3G09510, BPC4, AT3G44140, PLA2-ALPHA, AT5G49170, AT1G52710, AT2G31010, UBP20, AT1G62950, BGAL7, IAA2, RIP1, BGLU6, UMAMIT38,
AT4G39830, AT3G14820, BGLU18, AGL53, AT2G25770, WIT2, CHR11, CRF4, GDPD2, AT2G46493, sks16, AT5G22150, AT1G36320, AT2G21120, RECQ4A, AT5G44910, RTFL13, AT4G29250, AT5G66567, AT2G11910, AT4G16960, AT2G30032, AT2G41330, AT5G49380, BBX26,
ACS, TLP7, AT5G19130, HRS1, GRF1, AT3G56890, AT4G00940, AT3G17020, AT3G13420, DEG8, AT2G14290, AOR, NTL8, AT2G17723, AT3G08790, AT1G73700, AT5G50345, AT3G03440, AT1G24580, AT4G11770, CLE6, PIN1AT, AT2G25980, SBT4.13, AT3G15750,
AT4G02910, AT5G44830, AT2G13363, AT1G52490, MIF2, AT1G20640, AT4G17100, AT5G63500, RALFL28, AT2G15670, AT5G50040, PTL, EXO70D2, AT5G39120, AT2G41200, OTP87, AT1G77020, CIPK26, AT2G30690, HAM1, AT1G21530, AT3G29635, MYB41, MKS1, CID5,
AT4G17210, ASL9, AT4G38050, AT4G38820, AT1G53600, AT3G58660, AT2G18180, CFM3B, AT1G29180, DYL1, RR24, AT4G34550, XCP2, RCI3, UBC3, AT2G47890, CP1, CP12-1, ISU2, AT4G14160, ELF5, HTR12, AT2G35585, AT1G21670, AT2G22070,
TPPF, AT4G33500, AT4G07675, AT4G08875, AT1G06990, FT1, ETR2, AT1G35830, SUVH5, ARI1, AT3G62010, AT3G01430, AT5G39895, AT4G32110, AT3G03272, TADA, AT3G26100, CAB2, AT3G49710, AT1G57613, AT1G01640, AT4G28840, AT4G21660, AT1G04320, NLM1,
AT1G60590, NCED6, FIB, AT1G20735, NIP4;1, AT1G48195, AT1G32660, AT5G17840, AT5G47310, TRN1, ABCG16, HVA22J, AT5G57567, AT4G21740, AT1G64100, CDR1, AT3G42550, AT1G10280, AT4G23720, SCRL7, AT1G71460, GDU5, AT3G19800, AT5G16230, CYCD3;3,
CRD1, PDCB5, RIP4, AT5G28288, LCR50, AT2G03410, GPAT8, AT5G64590, AT5G12300, SPK1, AT5G49410, AT1G49140, AT3G44840, AT1G12663, LIL3:2, NAGS2, ACT2, AT4G37190, AT1G70640, AT1G76350, AT1G50160, ADF2, HCF107, AT3G46700, CYP71B4,
UBP23, ARP9, AT5G27820, AT4G15640, FAB1D, AT1G14890, AT5G56060, SFGH, AT5G08230, AT2G05320, RHD4, HCF243, AT1G44020, AT3G21470, HMT3, AT3G43833, ATG8B, AT5G04760, AT3G48745, AT4G34780, ACR7, ABCG3, AT3G45430, UAP56a, AT3G46600,
KCS8, AT2G36470, COR413-PM1, MBF1B, AT1G64628, GATA20, IPP1, ABF1, AT2G05642, AT1G05970, AT3G61920, AT4G13245, AT5G07850, AT3G12620, MES9, AT4G17780, AT1G59833, AT4G10600, RL5, AT5G40316, CDKD1;3, AT3G49307, AT3G56210, AT3G20300, LTP2,
AT3G59350, NAC3, NAC105, AT1G25422, AT1G03370, KU70, APG8A, ASAT1, ATPMEPCRC, HSFA8, AT4G09462, AT1G22000, FLA17, RSW10, CYP89A9, AT1G07135, AT2G17280, AT4G08380, AT2G40350, AT1G35461, GT13, AT2G12475, AT1G26590, MTO1, AT5G37475,
IAA11, AT4G23110, BBX31, GAPCP-1, AT1G33170, AT5G06560, AT5G09580, AAT1, AT1G25988, PKL, PPD1, J8, AT5G23575, AT5G40810, CWLP, CRK32, NOGC1, BOA, RPA32B, AT5G11250, AT1G64355, AT5G16810, GUN5, AT1G49900, AT4G15720,
AT3G05858, ADF3, AT2G24870, AT2G24860, AT4G10730, AT5G10625, AT5G43830, AT4G10490, AT5G44260, AT3G45530, AT5G44860, AT5G48900, AT1G12800, ATK3, AT1G66220, AT4G12220, AT4G36460, AT3G10200, AT2G43440, AT2G47880, AT4G29200, LOX5, AT2G34140, SDG21, PPa2,
ETR1, MIR169n, ADH1, AT2G27505, AT1G58050, ENT7, TPX1, AT1G20691, AT1G09920, AT1G74620, SMG7, AT1G63220, AT3G21330, AT1G31220, AT1G48510, BI1, SUVH2, AT4G23520, AT5G57890, AT1G18382, MAPKKK19, AT3G07760, WCRKC1, AT4G15775, AT4G26820,
AAE16, HA3, NHO1, AT4G22170, AT1G78460, CHX18, SIRB, CYC1BAT, AT5G59930, ELF4-L3, AT5G63250, AT3G51010, LEA3, AT3G58290, AT5G57345, AT5G41330, TRFL6, AT5G28810, AT3G16310, QUL2, MAG2, AT3G11460, AT4G33945, GRF13, AT2G36500,
AT5G46520, LPR1, AT1G74510, AT2G27385, AT1G51250, MKK9, AT4G27930, PREP1, AT5G44345, AT3G27906, AT5G01225, AT1G30473, HIRA, PC1, AT3G01270, VFB2, VFB1, AT1G51610, AT1G22790, AT4G01328, AT3G18900, AT5G53880, ABA1, AT3G55190, AT2G23390,
iqd15, DREB1A, AT5G60580, AGL23, AT2G02880, AT3G49490, MEE69, LRX2, AT4G28770, MYB19, AT4G30370, AT5G06970, AT1G72890, WRKY71, AT3G07640, AT2G22730, AT5G47390, IQD28, RLP5, STT3B, SYP42, AT5G43640, AT1G10140, AT5G16040, MIR169j,
RBL1, AT2G29360, AT2G30310, AT5G65207, AT1G62350, AT5G27880, BGAL4, ACR4, AT5G18840, PYL13, AT1G80450, AT1G71140, AT5G61260, AT1G18850, CYP89A2, ECT6, AT1G15600, AT3G21945, MLO6, M17, AT5G61620, AT3G56390, ALF5, AT4G22785, AT1G53282,
AT3G13062, ARF11, AT3G28440, RALFL30, AT4G10150, CRF3, AT5G62130, NLP7, D27, AT3G09975, AT2G22482, AT1G53100, AT1G12790, APE2, AT1G61670, MSRB3, AT1G47400, AT5G62830, AT1G16940, AT2G47480, FZF, LUL3, AT5G36130, AT1G76590, BCE2,
LCR35, AT3G07830, MPK7, ALP, EMB2743, AT2G39920, AT5G61570, SK2, AT4G16090, PP2-A5, AT5G02940, AT3G57750, AT5G52390, BLOS2, SCPL34, AT5G57655, PAO1, AT5G16567, AT1G22200, ABCI14, AT3G59210, AT5G16680, AT5G50880, NET2C, HYL1,
AT3G18680, BEE2, AT3G16190, AT2G37480, WDR5b, CCD8, AT5G05140, AT4G26950, AT1G19530, AT1G70200, LBD40, PUM11, UBC8, AT2G35260, AT5G06830, ArRABA1h, AT5G46130, UPS5, HA5, AT3G05080, AT4G33480, AT1G34280, AT1G77700, AT4G16540, AT5G45910,
RABA1e, AT4G14905, 3xHMG-box2, LCR9, AT4G25835, AT1G52618, HCF101, AT3G02670, Plsp2A, MEE14, AT3G25120, TRZ3, AT3G01190, AT1G58122, AT5G13600, AT3G17100, FMO1, SEC1B, AT3G29000, AT2G38180, AT1G28390, PEI1, AT4G39970, AT5G52800, AT1G16750,
AT2G24140, AT3G05570, TPR12, AT3G43402, AT5G65500, AT5G18040, TGA7, ARF10, AT5G56940, AT1G66060, AT1G64150, emb1138, AT2G27770, AT5G55650, SCL14, AT1G46336, AT1G04470, LOH2, AT4G13970, AT3G55070, AT2G40480, Cand3, AT1G12340, AT5G52380, AT2G45685,
SDIR1, AT2G19400, C/VIF1, EXPA13, RHS17, AT2G41670, AT4G40042, AT2G17710, AT4G32340, AT1G79529, AT5G24450, PGSIP5, UNE15, PAPP2C, AT5G46010, AT1G50760, AT1G34640, AT4G17486, PRS, AT5G44360, AT1G43770, AT4G34412, AT3G18770, AT4G33490, HAT22,
LSU3, AT4G33730, PGM, OTLD1, AT3G01850, AT3G01240, AT5G08690, KNAT4, AT5G42470, PCS2, AT1G26762, AT1G06860, AT1G21090, AT5G56610, AT1G06210, AT1G80000, NRT2.2, AT3G57030, WLIM1, CML43, MFDX1, AT1G44191, AT1G35320, AT1G20070, AT5G54620,
AT5G64816, AT3G43430, AT5G04080, AT3G09162, AT3G45620, GRIK2, AT5G44705, AT2G42080, WCRKC2, AT5G04690, AT5G39330, AT3G06778, GAMMA-VPE, AT5G49180, NP1, AT2G35155, ABCB23, AT5G39900, AT5G55640, AT2G21200, PUP1, AT3G60980, AT5G23840, AT1G36940, GA2OX6,
AT5G66370, AT5G21130, AT1G64470, NAC085, AT5G42203, AT1G04430, CYP76G1, NET1C, AT3G17920, PDX2, AT1G20940, AT2G26270, ALIS5, AT5G63490, ERMO2, AT5G58410, AT4G22990, AT1G49360, AT5G04830, AT1G77145, HAP8, AT4G12230, NRP1, AT5G42350, AT5G36260,
AT5G18900, AT3G13820, ABCG38, AT1G09195, AT1G60680, AT5G06800, AHL1, AT4G08850, AT1G51355, BGLU28, AGL20, SDH2-1, SUC1, PFA-DSP2, AT1G21928, ATG8D, AT1G71980, AT5G47455, CSLB03, NBR1, RMA1, AT2G26030, AT5G20950, DND1, NPU,
MIR166g, AT5G65305, AT4G09420, TPS03, AT3G10974, ZFP4, TMT3, TOM1, TPS2, AT2G47500, AT5G42050, EHD2, AT5G39840, VIP3, AT1G10000, AT5G05670, MFP2, AT2G15960, AT2G37050, AT2G36350, EIL1, AT1G77930, DPE2, HMGB2, MIR845a,
GGPS1, BCAT-2, UMAMIT6, PEN3, AT5G02680, AT4G28775, AT1G18950, GLE1, CDL1, AT3G04485, DSS1(I), AT3G23970, AT3G58676, AT4G10790, AT3G17120, AT2G02960, HDA2, AT1G69360, AT2G37478, CPSF100, AT4G14200, GH9B5, RDUF1, AT2G32315, AT5G15240,
GGT4, AT3G54760, AT4G39361, AT1G77525, AT2G20618, AT3G56050, AT2G04515, AT4G33467, AT5G42235, GRIK1, NCED4, AT5G35560, RTFL16, AT3G43520, Hop1, AGD1, NAC019, AT5G52450, AT1G56300, AT2G23321, PARC6, ARP8, CID3, AT5G14360, AT1G68970,
AT1G76640, AT5G11230, AT2G40760, AT3G59480, AT3G22490, FYD, AT3G04855, MIA40, AT5G48050, SAG29, AT2G23348, GPT, AT3G04440, KUP9, AT4G22400, PHT2;1, AT1G01980, ARP, MYBL2, AT4G16470, AT1G53543, AT1G76720, AT3G60380, AT3G09470, AT3G59180,
RIN2, AT1G77910, AT4G19800, MSH5, JAZ10, AT5G57040, CNGC3, AT3G22540, PAB5, SKS1, AT3G62160, AT4G26485, AT5G43740, AT1G70820, AT1G70430, BGLU14, PUB26, AT2G36695, AT4G23080, AT5G15805, AT3G21100, TAS1B, AT1G75800, TPP, MUB2,
AT5G46140, SVR1, AT5G01215, PEX11C, MIR869, AT3G45540, GATL2, PUP11, FKD1, AT5G26360, G4, AT3G28020, WRKY24, PPI2, AT5G43550, AT2G43850, MAKR6, AT5G18990, AT1G65090, AT4G14251, AT5G38760, AT5G46310, AT2G19802, AT5G08520, ADSS,
AT3G07270, ATHB54, AT1G75580, AT4G12334, AT2G28600, PIL2, AT5G03490, AT5G18525, FMO, AT1G50410, SPDS3, AT5G23550, AT5G15030, AT1G12000, AT3G21680, AT4G39700, AT1G26290, AT3G07710, AT2G20740, AT3G62540, PAH2, NAC097, AT1G06480, ZIP8, CM3,
DREB2A, NAC047, AT1G19170, AT5G03480, emb2746, CP29, RUB1, TCP2, AT3G61680, AT1G47495, AT3G15930, AT4G24410, SPL15, AT2G28990, AT4G14305, CRK18, AT5G44710, SAB, AT3G18020, AT3G62710, SCPL13, AT3G50170, AT3G26000, cdc2cAt, APL,
AT3G52480, AT3G09100, AT3G17225, SPL7, LAG13, AT2G15930, LHY, AT3G06980, ATG2, NAT7, CH1, AT2G38420, GR-RBP2, AT1G50040, ATHM2, AT5G22555, CYP707A1, AT2G10975, ATL8, WRKY34, AT4G34415, FLR1, ARF1A1C, UVR8, MPK1,
LBD9, TBL3, AT1G20790, BBX29, AT3G58310, AT1G49230, PGIP1, NIT3, AT1G67820, AT3G22750, AT1G30250, AT5G66053, AT3G13590, AT3G42160, UGT73B1, AT5G23035, ARO4, AT1G27270, MIPS2, UBP22, SNC4, AT3G05940, AT2G15020, NAC090, AT5G18720,
THIC, AT3G28880, AT4G18220, AT4G17713, AT1G55805, PUM17, AT5G41540, AT1G50050, XRN3, AT5G35170, PLPB, AT2G38000, AT2G32970, AT5G44283, PLDP1, MOS14, AT3G44935, AT1G02600, HSBP, AT1G19960, AT4G07380, AT4G33710, AT5G26731, AT2G13720, AT5G54520,
ESL1, AT3G16010, AT5G01880, PFA-DSP4, AT3G02840, AT4G35320, AT2G29170, AT4G28397, AT5G50060, CYP96A4, AT3G53930, AT4G10815, AT3G05741, DG1, AT1G67300, AT5G21940, PYL6, ZIP7, PMEAMT, AT3G19055, MTO3, INV-E, AT1G08035, MYB17, AT1G22700,
AT5G03920, AT2G40660, TAG1, AT5G28210, AT5G61990, CRC, AT4G21216, OEP16-3, AT3G57620, AT5G49600, AT3G29040, AT3G01930, AT4G36268, AT1G25472, AT5G47170, RGF2, AT5G17720, AGL38, ASY1, AT5G17460, AT5G09450, TT4, AT2G24285, AT2G23160, PRF1,
AT4G40070, AT1G33055, AT3G62080, AT5G44220, AT5G66530, AT2G20780, CDF3, CYP710A4, AT1G79150, AT4G24110, AT4G25740, DRP4C, MYB57, AT4G21620, AT2G46230, UBQ13, AT4G31280, PUM7, AT1G29090, AT1G01490, PHS1, RL2, AT5G38195, AT1G55000, AT2G23067,
OPT2, LHT2, AT3G44070, AT5G25270, HGL1, AT3G28660, AT1G26410, COBL8, PUP2, AT1G32020, ABCI8, ARI5, NAPRT1, MIR172b, AT5G36925, AT3G10195, IAA1, ACC2, AT4G03565, AT5G48480, AT5G46550, AT3G57072, GA2, AT2G32520, AT3G03590,
ZCF61, BGLU8, AT1G56418, SAG24, BRC1, PUM8, MGT9, AT5G49130, AT4G00300, SBPASE, GPX2, MYB78, AT2G14110, AT3G23960, CBF2, AT1G67660, AT5G01050, AT5G63087, LCR8, AT5G39920, AT5G64572, ZFP3, TRE1, AT5G10800, XYL4,
MEKK1, AT5G56920, RL1, MAP65-1, AT1G45160, AT4G22060, AT1G75760, AT4G08530, AT3G13433, AT1G47786, INVH, AT5G55055, AT3G10780, SWEET4, FAB1B, AT3G12020, AT2G16030, AT1G32740, AT2G14510, ULP1D, AT1G60320, AT2G23142, APC6, PRR3, AT2G14835,
AT1G05370, GRF2, AT4G37220, PIP5K9, AT5G15780, IPT5, AT3G53680, MCM5, AT1G19320, MYB99, AT5G28820, AT5G53010, AT1G65810, NTF2A, AT3G29785, AT1G33940, AT2G27900, AT2G14910, SD1-29, bHLH121, TMT2, AT4G01575, PP2A-1, AT5G51880, AT3G26720,
AT2G41060, MTM1, PLC4, PER4, AT5G09630, AT4G28180, AT2G28810, VDAC3, RER1B, CYP71B26, STE1, AT1G75150, MIR157a, LSM1A, AT2G31040, AT5G37910, ALDH5F1, RAPTOR1, AT1G44050, AT4G09150, CYP705A32, AT3G16680, AT4G01030, AT3G49300, AT2G02730,
AT3G13140, AT5G42370, AT2G40230, AT5G06220, AT4G24644, SAMC2, AT3G04010, AT3G45040, MEE66, AT2G21580, AT2G36320, MIR828, AT5G05220, AT5G35120, ACBP6, AT3G63210, AT2G47970, AT3G06410, AT3G14560, RALFL8, AT1G13940, AT5G35890, AT2G42350, Hop3, AT5G19500,
AT4G04745, PAP20, DCP2, ENODL5, GRF11, CPNIFS, AT3G01230, BIR6, AT4G23610, AT5G14880, MYB34, AT3G49610, AT5G55507, WIP2, AT1G17540, AT3G48800, RLP15, AT1G10090, AT4G32790, WOX14, DAW1, AT3G20920, AT5G55400, ENODL6, LSM8,
AT2G25355, PnsB2, AT5G50910, EMB1241, AT4G05265, LSH4, AT5G24260, ckl5, AT5G17190, ATMYC1, MYB94, YUC10, AT2G15010, AT2G05540, AT5G63990, COBL10, AT4G12900, FZR3, CRY1, ATHAL3B, AT1G48010, AT3G22430, AT3G19430, AT1G73200, AT3G29385,
MPC, PUB39, SCRL15, MGT3, AT3G04760, AT2G05420, AP19, DGK2, FBH4, AT4G16105, AT2G01330, AT2G28080, AT5G15110, AT2G38390, bZIP4, RbcX1, AT2G24600, AT3G14240, AT1G57780, AT3G61571, AT3G32940, MEK1, CIPK25, AT5G37280, AT3G04330,
INT4, AT1G16515, CRT1, AT2G17240, AT5G54130, GAE6, AT1G13810, bZIP58, RAN4, AT3G27880, AT3G18410, ADNT1, AT4G05070, OZF2, RBP47B, AT1G22630, GRXS13, HVA22H, AT5G22670, F3H, AT1G71170, AT3G24517, AT2G19870, AT1G24160, AT5G01140,
AT1G72640, AT1G75710, AT1G75335, AT1G51790, ATERDJ2A, AT4G14720, ALAAT2, WRKY32, LARP6c, AT3G18150, ORP3C, PP2AA3, AT5G61865, AT5G47930, AT5G10780, NG1, AT1G18660, AT1G61590, PRR5, VAP27-2, ASL15, GNC, IDL5, COR27, AT1G53325,
LCR31, AT5G39090, AT2G15440, AT1G49960, AT1G23510, AT1G02290, BUB3.2, SESA1, AT5G37860, AT5G38212, NSP1, APO4, SDHAF2, AT5G49015, AT5G06030, ROPGEF5, AT1G27020, VEL3, AT1G48530, cpHsc70-2, AT1G49460, AT1G26330, MIR777, RANGAP2, ROT3,
AT4G04730, PWD, GDPD5, XERO1, CYP71B5, AT2G36724, AT2G12405, ABCG34, AT1G22120, AT1G29820, AT1G69130, WRKY61, EXPB4, AT2G47280, AT4G39270, CYP96A8, RIBA2, AGY1, SULTR3;5, NAC2, AT3G28680, AT4G18501, AT2G12400, AT5G55056, AT4G35610,
AT1G13755, AT4G08520, AT5G08505, AT4G01670, AT5G02430, AT1G06100, AT4G31290, AT3G50570, emb1688, EXO70G1, AT5G65550, AT5G08010, AT1G64710, AT2G11851, AT5G35870, AT3G58240, emb2394, AT1G08032, AT5G25820, AT3G53980, AT1G02760, BRD4, AT2G44770, MSL2, MEF18,
AT1G12805, ASL5, CAS1, AT3G45200, AT5G36000, AT2G28671, PP2-B11, AT3G12320, CHR4, AT5G34780, AT2G17785, AT1G72090, AT3G47010, MYB30, AT3G28715, AT2G07020, MEE12, AT1G53541, MYB122, AT1G53460, PP2-A2, AT2G34330, PSP, AT2G20595, AT5G22600,
AT5G26250, YUC8, AT3G14855, AT4G31620, AT1G17940, MIRO1, ARC3, AT3G05937, AT5G03230, AT3G50020, TET4, AT2G31432, TRM10, AT1G11362, NUB1, VPS34, CMT3, AT1G13609, EMB1968, FRA8, UXS1, MPK5, FK, AT5G57887, AT5G53592,
AT3G57770, AT3G61340, AT5G43150, AT5G48560, MLP28, AT2G16050, STP14, AT2G43200, MIR416, ZIP12, XT2, AT1G03890, AT2G19410, SYP41, CYP77A9, RCI2A, AT3G49070, HAM3, AT3G11825, AT4G24480, PAN, AT3G25410, AT3G44980, PSAO, AT3G21371,
AT5G40410, AT5G39581, EXO70F1, ALA1, AT1G54095, AP1, AT2G44250, XGD1, AT2G26940, AT1G62975, AT1G26250, AT3G06000, AT1G13830, MTO2, AT3G27240, AT5G39410, NRT1:2, AT5G43560, AT2G02770, AT3G24690, AT4G32990, JAL22, AT1G35780, AT3G51100, AT5G23850,
AT1G64870, AT3G05936, AT4G32060, VIM2, AT5G42320, SCRL8, GSO2, AT2G31410, AT4G26020, AT5G27770, CYP705A2, AT1G30320, MIR395b, DDF1, AT2G04046, AT3G02930, AT4G11040, AT2G26440, AT2G18590, AT5G30495, AT1G56380, AT4G12680, AT5G41660, AT2G35733, AT3G21770,
AT2G04850, AT1G71360, MSRB7, AT3G47295, PDIL5-2, AT1G33930, AT1G69090, RPK1, OEP6, AT1G76210, AT2G06020, AT4G30090, AT3G12710, CDC48, MPK14, AT3G06150, AT5G40340, CAF1, MIR826a, AT1G71910, AT1G64430, AT1G30350, AT1G52650, AT4G09300, AT3G15830,
AT2G31005, AT4G08028, SCPL51, RR16, AT5G21090, AT1G56270, AT5G47330, AT2G02590, LOG2, AT1G18050, AT3G62499, AT5G59830, AT1G50660, CML23, CYP78A5, AT4G18520, AT3G19274, AT5G45700, AT1G75810, NAC100, MEE13, AT3G57120, AT1G32600, AT1G13930, cwINV4,
PS2, AT1G63740, AT1G24405, NRT2:1, c-NAD-MDH3, UPL5, AT1G02080, AT3G62940, AT1G23724, AT59, TTG1, RHA3B, BOR1, CEV1, WIN1, RTFL11, AT3G43583, AlaAT1, SUVH7, AT5G41430, AT1G48180, AT5G64110, LCR56, LCR72, AT3G55290,
AT1G34070, AT2G23440, AT5G15670, GEX1, AT1G30280, AT5G57010, AT3G43740, AT2G30720, AT3G17400, AT5G03640, BAM4, AT1G31040, CDT1A, AT2G44798, AT4G34330, AT4G10430, AT3G45480, AT3G16580, AT2G04860, ALN, AT1G61095, AT1G58410, AT2G42640, AT5G42223, AT5G18750,
MFP1, AT2G21230, AT3G55720, AT5G16610, AT5G41400, NPQ6, AT4G09840, AT3G47160, ATERDJ3B, AT3G46960, SVR7, AT2G36780, AT4G32640, AT4G36530, AT5G26290, AT5G06020, EXL7, RBX1, SMAP2, AT3G57100, AT3G30456, AT3G05910, AT2G37610, AT2G15860, AT1G60240,
AT3G06170, PRH75, AT3G59940, AT5G04267, AT3G08610, MAPKKK20, FBD1, AT1G10410, TUB4, AT2G38380, AT2G25310, AT1G32420, AT5G44585, CBF4, AT1G10350, AT3G51320, AT4G36770, AT3G05610, AT4G14810, EFR, AT3G10585, AT5G56710, CYP83B1, AT4G08310, AT1G27640,
AT5G06490, AT2G35250, HDG12, AT5G58005, AT1G61065, AT2G34010, A/N-InvF, DHDPS2, AT3G22142, AT3G17680, GASA1, DTX35, AT3G61770, GT18, AT1G31772, CYCB1;4, AT1G74010, PDLP6, AT2G02750, SCRM2, HHP4, AT5G19175, NAS3, AT5G52530, AT2G47120,
AT5G08360, MINE1, AT1G72120, AT4G11970, COR15A, SAUR36, GRP9, LAP1, AT2G01913, AT5G02000, AT1G58055, AT2G35382, AT2G13690, AT5G47290, SMP2, OTP43, AT4G10390, MYB27, FMO GS-OX4, PHS2, AT5G16070, AT1G53400, AT5G39250, AT5G57565, AT1G53330,
ENODL9, AT4G38310, AT5G53490, CCR1, MEE62, PGL5, AT1G53635, AT1G28307, AT1G15640, AT1G07690, AT3G10460, AT1G13160, AT1G22067, AGP16, AT2G31390, AT5G15000, AT4G33280, TOM20-3, AT2G32210, AT4G13840, AT4G34810, MIR173, AT5G22450, TET9, GALK,
AT5G55970, AT2G38410, AT1G56080, NIH, ARI4, AT3G42570, HVA22C, CARB, PIFI, AT5G03970, AT2G22905, IVD, XTH1, AT4G36180, AT1G08530, c-NAD-MDH2, AT3G08520, AT5G50500, AT5G22520, PERK10, AT3G15440, CYP97A3, LYM1, HHP5, TOM7-2,
CYP86C4, AT1G34844, RCD1, ATPD, SCPL43, AT4G20830, D6PK, AT2G01818, ACA.l, MGD1, AT1G04570, AT2G24290, AT3G24510, COR314-TM2, RLP16, UBC31, IQD22, CSLA02, AT1G66210, AT1G23037, CYP706A7, AT3G24612, PRMT7, EX1, CRY2,
AT4G13000, STP6, BCA6, AT4G20450, AT3G03826, AT5G53960, AT5G24155, RECQL2, PRA1.B3, AT1G53250, AT3G14030, LCR30, AT2G42990, AT2G26470, PYL11, AT5G15400, AT3G24542, AT5G07630, AT1G02952, BAM3, AT1G72130, AT5G15010, Cand1, AT1G05577, SRT1,
ALDH10A9, MOR1, AT4G35335, AT5G14770, AT1G27820, AT3G13580, ACHT1, AT2G44730, MES18, AT5G28220, AT3G13226, RAB8C, AT1G57590, LCR5, AT1G76955, AT2G21235, AT1G75920, ACT4, DWA1, AT1G73940, SPR1, AT1G72900, SCPL45, AT3G59170, CYP81D2,
TIM17-2, AT1G19160, UBP1A, emb1967, CYC3B, TMT1, AT4G39530, AT5G25040, AT1G79640, LCR43, AT4G31050, AT4G29440, AT2G22650, AT1G70420, AT5G41050, DIN10, AT5G32613, AT1G56520, AT5G49280, AT5G66840, PLA2-GAMMA, AT3G20015, AT3G14595, AT5G57650, AT2G18070,
IQD27, AT1G63810, AT3G07730, emb2386, AT4G29240, AT3G04184, AT5G17340, TOC1, AT3G47210, AT3G18700, AT1G77855, AT4G17612, RLP54, AT2G24420, AT1G55210, AT5G51180, AT5G65166, BSK5, AT2G45840, CRR6, AT3G23170, XT1, AT3G27360, GPX1, INT1,
AT2G32500, GulLO7, AT2G42460, ACR9, AT5G61450, UBQ1, AT2G01080, AT2G19146, MIR775, AT4G29990, AT5G52790, AT3G24670, AT5G08450, AT2G22955, SNL5, BST1, MBD13, ACI1, AT1G09245, WOL, ZDS, AT4G05071, AT1G67460, AT1G67510, ABAP1,
AT1G31935, AT3G30380, AT3G27680, ATCAD4, AT1G05291, AT4G19500, PGL1, AT4G33940, RS40, AT1G66870, HB-2, AT4G19480, AT4G16080, ABCG41, AT2G45434, AT3G06180, QWRF2, AT1G79520, AT1G36925, VAB3, AT1G04360, AT2G27950, TAP38, AT4G16000, PLC2,
AT1G29965, AT1G74460, PCFS4, AT1G21920, PTR6, AT4G35837, AT5G13830, AT5G37610, SWN, AT1G27220, AT1G08800, AT4G26965, AT3G18670, E1 ALPHA, CRCK3, MYB6, AT3G26590, PTAC17, NAC050, SLAH4, AT5G44690, AT5G54370, MHX, AT1G72010, AT5G23405,
LBD25, AT5G27280, PnsL4, AT5G43401, CKS1, AT2G40460, AT5G56390, PKT3, AT3G15920, GLL22, TTL, AT2G02515, LSM3B, OBP4, bHLH34, CYCA3;3, AT4G08640, COPT2, AT5G02650, AT4G30940, AT1G66235, AT2G24350, AT2G04930, AT3G52950, AT1G44608,
AT1G69818, PAP25, SWEET13, AT2G35345, AT3G13370, AT3G53075, CLL2, ACR5, SAUL1, DWA3, AT1G76170, AT1G24577, TOP1ALPHA, MIR399a, AT3G58430, SVP, SK1, AT1G51090, AT1G23170, AT1G03040, CDC27a, AT3G01202, AT5G43710, PTAC16, GolS10,
DML3, AT2G27710, AT5G54870, AT3G04020, AT1G06700, AT1G12660, ATH1, AT3G11860, AT5G40900, PHE1, AT2G36110, AT3G55540, AT2G42470, CYP81D5, RBOH F, AT2G29260, AT3G07720, AT1G14940, AT5G27950, AT3G25750, WNK10, AT1G54575, UGT84A3, TRZ1, AT3G23950,
DAD2, BCS1, AT3G05640, PLP3a, KCO1, AT3G22961, SPPL4, AT2G16005, REV, AT4G28650, AT4G15470, AT5G38550, AT5G51470, AT5G02240, AT3G14172, ALDH12A1, AT5G54660, SK32, MYC3, RTV1, AGL62, AT5G38750, AUG4, AT5G41460, AT1G24240,
AT3G31430, AT2G43550, TTN1, AT1G68390, emb2170, AT1G04990, AT4G32342, GN, AT4G28780, AT5G26330, ftsh4, AT4G24030, AT4G11580, CKB1, AT3G15490, TEL2, PROPEP3, ERF1, EXPA18, TRP1, GER1, AT3G48970, AT1G18130, AT1G61160, INT3,
AT5G46871, EMB2016, ABCG32, AT1G31850, MENG, AT5G56240, UGT76D1, AT5G44950, AT5G06110, AT1G63430, AT5G24620, AT3G13525, KNAT3, AT3G16660, VPS15, AT3G06390, AT2G33760, AT4G27700, MGT2, ALDH2C4, AT2G17525, AT5G24650, AT4G13780, AT5G15040, NRT1.7,
AT2G42485, RUXF, AT1G33670, HDA7, RHA1A, AT1G64890, SP1L5, AT3G21490, MEE56, AT3G42800, AT4G16200, AT3G49630, emb2742, GLX2-1, AT2G24340, AT5G07842, OFP3, AT5G01365, AT2G42710, NIG, AT4G00290, MES17, AT1G73066, SIP1, AT4G09090

Regulon: RVE8 binding targets
Family: MYBrelated
Product: Homeodomain-like superfamily protein
GEO sample: GSM1925509
